microRNA set: lipid hydroxylation (GO:0002933)
Species: Rattus norvegicus
Database: miEAA, GO Annotations indirect mature

microRNAs (2):
- rno-miR-212-3p
- rno-miR-132-3p
